Organism: Homo sapiens
Source: TFLink, small-scale evidence

Targets (5):
- TGFB1 (transforming growth factor beta 1): inferred by curator [TRRUST]; PMID 10843986, 29087512
- CCL5 (C-C motif chemokine ligand 5): inferred by curator [TRED]; PMID 17202159
- CXCL8 (C-X-C motif chemokine ligand 8): inferred by curator [TRRUST]; PMID 29087512, 20826776
- RUNX2 (RUNX family transcription factor 2): inferred by curator [FANTOM4_via_DoRothEA]; PMID 12186862, 20211142
- TIMP1 (TIMP metallopeptidase inhibitor 1): inferred by curator [TRRUST]; PMID 11337499, 10051488, 29087512

Transcription factor: FOSB (FosB proto-oncogene, AP-1 transcription factor subunit)
